Organism: Mus musculus
Source: Rat Genome Database disease ontology annotations
Evidence codes: IAGP association of genotype and phenotype; IMP mutant phenotype; ISO sequence orthology

Genes annotated directly (4):
- Clcn1 (chloride channel, voltage-sensitive 1): ISO from ClinVar PMID:12390967
- Dhcr7 (7-dehydrocholesterol reductase): IAGP from MouseDO; IMP PMID:11230174; ISO from OMIM; 3 more
- Ldlr (low density lipoprotein receptor): ISO from ClinVar PMID:10208499
- Pax6 (paired box 6): ISO PMID:10564872

Disease: Smith-Lemli-Opitz syndrome
An autosomal recessive disorder of CHOLESTEROL metabolism. It is caused by a deficiency of 7-dehydrocholesterol reductase, the enzyme that converts 7-dehydrocholesterol to cholesterol, leading to an abnormally low plasma cholesterol. This syndrome is characterized by multiple CONGENITAL ABNORMALITIES, growth deficiency, and INTELLECTUAL DISABILITY.
Identifier: DOID:14692
Synonyms: 7-Dehydrocholesterol Reductase Deficiency; DHCR7-RELATED CONDITION; Hyperotosis Corticalis Generalisata Familiaris; Lethal Acrodysgenital Syndrome; Polydactyly, Sex Reversal, Renal Hypoplasia, And Unilobar Lung; RSH SLO Syndrome
Parent terms: is a steroid inherited metabolic disorder; is a syndrome; is a lipid metabolism disorder; is a Dyslipidemias; is a Multiple Abnormalities
